Organism: Homo sapiens
Source: Harmonizome dataset TargetScan Predicted Nonconserved microRNA Targets
Set type: microRNA
Association: target gene-microRNA associations predicted using nonconserved miRNA seed sequences
Measurement: association by computational motif search

Genes (273):
HDDC2 CPQ KLF17 ZMYND12 ABHD5 YY2 C11orf87 AP4E1 DCAF16 MAML3 MCM9 ZBTB26 MAD2L1 OPTN HMX2 GCOM1 POLR2M ARHGAP28 FOXN2 MSL2 H2BC18 PTPRO APOL5 CELSR3 IRF6
RAX STARD8 EXPH5 PAQR7 FZD7 TSSC4 SRPX2 DCAF8 PRKD1 SLC9A9 ZFP37 FMO5 RPAP2 STMN1 OGT KRABD5 MCHR2 ACVR1 XRCC3 PATZ1 MCAT PHF5A FKBP4 IFT70A OCRL
ITGA2 GPR180 HEMK2 NYX NMD3 TSR1 KRT77 IL17RD RCN1 B4GALNT2 ZNF687 CRNKL1 GLI2 LRRC61 KAZALD1 SESN2 SCN8A GPR78 CGN SHF MFAP4 VCF1 SEMA3D ARL2BP ST3GAL3
PACSIN3 S1PR1 KBTBD8 TMEM139 NCAPD2 TUSC2 SLC27A5 ERP29 AMOT FAM180B SELE CHI3L1 PM20D2 SZT2 ATG9A CYP51A1 GCKR CAND2 PHLPP2 PHC1 PDE4A VAT1 DENND4B GIPC3 POLDIP3
ARIH2 SERINC1 GABARAPL1 AFF1 NUDT3 SYT14 EPSTI1 RPS10-NUDT3 GFRA3 TRIM9 ARSI ARFGAP2 BORA KCTD11 ZC3H4 ADGRG1 SH2B1 LYPD1 GPR55 NTSR1 HOMEZ PLA2G2D SMIM12 COPZ1 ADAM19
F5 TPM4 SUMO3 LRP3 COPS7B GOLM2 HHLA1 KLHL30 MSRB2 ING4 GABRR1 RGS18 SLC27A4 SSC5D URGCP DCAKD ISM1 IFRD1 AKT1 CCDC9B MOCS1 CYB5B GDE1 TBX5 ERP44
SCRT1 UGGT1 TMEM80 SAR1A PROM2 SBK1 ST8SIA5 POLH YBEY CPXM2 HEG1 DOHH BUD13 ATG4D COX19 PBX2 TMEM182 DCUN1D4 MED1 C8A GAS7 PRRG1 SMG7 PCTP H1-0
PHF8 ST13 WIPF1 ZMIZ1 STARD9 CHGA NKD1 MEAF6 INAVA RNF138 CASZ1 SPCS2 KIRREL1 KCNG3 PRTG MCL1 INO80D EIF4A2 ETV1 CELF5 TENT4B BRMS1L KLF9 ABAT PROSER2
FBXO4 RRM2B KDM7A CERS1 DOCK3 LARS2 SMAD5 RNF8 SPRYD4 FOXD1 RAB29 TSHR AADACL3 COL9A3 LINC02693 ZNF275 RBM8A IMPA1 SATB1 SLC2A2 ATG2B GPATCH4 BLOC1S2 MTUS1 TCEANC2
EDC3 MYO6 TACR2 BBX CLDN11 FCHSD2 PTGIS MMACHC IL17RE TAF5 ORMDL3 MIMS2 CTNNB1 NOVA1 SLC10A6 STK3 TIMM8A CNKSR2 ZFP82 SLC66A1LP NECAP1 PCDH1 STOM FAM219A MYPN
ZNF449 IL23R LRRC58 SMAD3 AARSD1 RGS12 MAGEE2 CDHR3 PDILT DDHD2 RABL3 SFPQ TWSG1 GPD1 TBL1XR1 GPANK1 CPLX2 IFFO2 EDA2R ZNF32 AWAT1 SIRT3 MTURN

Set: hsa-miR-3162-3p
Link: http://www.targetscan.org/cgi-bin/targetscan/vert_70/targetscan.cgi?mirg=hsa-miR-3162-3p
